Transcription factor: SP8 (Sp8 transcription factor)
Species: Homo sapiens
Database: DoRothEA, low-confidence levels D and E
Confidence scale: A (highest, curated) to E (lowest, predicted from motifs or co-expression)

Confidence E, positive mode of regulation (372):
ABHD4, ABLIM2, ACER2, ACOT9, ADA2, ADAD2, ADAMTS10, AFG3L2, AKT1, ALAD, AMZ2, ANAPC13, ANAPC16, ANKRD12, APBB1, APOO, ASAH1, ASCC1, ASCC2, ASF1A, ASPDH, ATAD3B, ATAT1, ATG2A, ATG4D,
ATOSB, ATP6V0D1, ATP8B2, AVPI1, AVPR2, AZIN1, AZIN2, BACE2, BAG5, BBS9, BPNT1, BTD, BZW2, C11orf91, C17orf58, C1D, C2orf69, C8orf58, C9orf78, CALB2, CARHSP1, CARS2, CASC3, CBLN1, CCDC107,
CCDC167, CCT2, CD46, CD82, CDCA3, CDHR1, CEP63, CES1, CES2, CHAC1, CHD4, CHRFAM7A, CHST1, CIAO2B, CILP2, CKS1B, CLCNKB, CLDN3, CLIC4, CLYBL, CMC1, CNDP2, CNNM2, CNOT6L, CNOT8,
CNTNAP4, COA8, COL13A1, COMMD2, COPG2, CORO1C, CORO7, CPEB4, CR1L, CTAG1A, CTAG2, CUL3, CXCL16, CXorf58, DACT3, DALRD3, DCBLD2, DDAH2, DDIT4, DDR1, DDX54, DEDD2, DENR, DMRT1, DNAAF1,
DNAJB1, DNAJC1, DOCK5, DOCK9, DOT1L, DPAGT1, DTD1, DTX4, EBNA1BP2, EEF1AKMT3, EFCAB11, EFHC1, EGFLAM, EGR2, EIF3J, ELL, EML2, EPS8L2, ERGIC3, EXOC6B, FAM120B, FAM167A, FAM89A, FAM9C, FBXL19,
FBXO22, FBXO31, FCHO1, FGD1, FGFR3, FHAD1, FOSB, FOXC2, FSCN1, FUT5, FZR1, GDF6, GFY, GGA2, GIGYF2, GMCL1, GNE, GOLGA2, GOLGA8A, GOLGA8B, GOLGA8G, GOLGA8H, GOLGA8J, GOLGA8M, GOLGA8N,
GOLGA8O, GOLGA8R, GPR68, GPRIN2, GTF2F2, H2BC5, HACL1, HEMK1, HERC5, HEXD, HEY2, HOOK3, HPCA, HSD17B14, HSD17B8, HSDL1, HTT, HYCC1, IDH3A, IMPA1, IMPDH1, INPP5A, IRF6, IRS4, ITFG1,
ITGA7, JARID2, KANK2, KCNE5, KCNIP2, KCNK13, KIDINS220, KLC1, KLC3, KLF16, KLHL5, KNCN, L1CAM, LONRF1, LPIN1, LRIF1, LRRC32, LRSAM1, LSM11, LTK, LYAR, LYPLA1, LZTS3, MADD, MAFK,
MAGEB18, MAGEB6, MAGIX, MAPK6, MARK2, MBD2, MCCC2, MCRS1, MDGA2, MINDY1, MKLN1, MLEC, MOSPD3, MOV10, MROH2A, MRPL33, MRPS6, MRPS9, MTMR12, MTNAP1, MUTYH, MYADM, MYL10, MYLK, MYO9A,
NDUFA11, NDUFAF3, NECTIN2, NFKBIB, NFYA, NIBAN3, NKX2-3, NLRP14, NME9, NUCB1, NUDT8, NXN, OARD1, OAZ1, ODAD1, OTOP1, PAPOLG, PBX4, PCGF5, PDE1C, PDLIM7, PER1, PGM3, PHF13, PHF20,
PHKB, PIP4P1, PISD, PLD6, PLIN5, PNRC1, PODN, POLA1, POR, POU2F3, PPFIA1, PPM1G, PPP1R26, PPP2R2A, PRAP1, PRUNE1, PTOV1, PTPRN2, PTPRS, RAB39A, RAB41, RAET1L, RAP1GAP, RAPGEF3, RBM34,
REST, REV1, RHBDF2, RITA1, RNF2, RNF212B, RPL26L1, RPS6KA2, RSRP1, RUBCNL, RUNX3, RWDD2A, SC5D, SELENOS, SENP8, SEPTIN10, SERPINB5, SETD5, SH2B2, SH2B3, SHC1, SIRT2, SKAP2, SLC25A10, SLC25A6,
SLC2A4, SLC30A10, SLC4A2, SLC5A3, SLC71A2, SLC8B1, SMARCA4, SNRPN, SOWAHC, SOX15, SPPL2B, SPRYD7, SUCO, SWI5, SYNJ1, SYT17, TBC1D13, TDP1, TECR, TEDC1, TENT4B, TESK1, TESMIN, TEX30, TIMM50,
TIPARP, TJP3, TMED1, TMEM120A, TMEM130, TMEM44, TMEM50A, TMX4, TOE1, TP53BP1, TPRN, TRAPPC14, TRIQK, TRPV3, TSEN34, TUSC3, TWSG1, TYW1B, UBL3, UNKL, USP20, USP42, USP5, UTS2R, VCF1,
VLDLR, VMAC, WASF3, WASL, WDR81, WDR90, WEE1, ZBTB49, ZFAND2B, ZMYND15, ZNF214, ZNF239, ZNF275, ZNF335, ZNF57, ZNF573, ZNF616, ZNF652, ZNF687, ZNF764, ZNF784, ZNRF4
